molybdenum cofactor biosynthesis
Homo sapiens, HumanCyc, ConsensusPathDB

Genes (4):
- MOCS2 (molybdenum cofactor synthesis 2)
- NFS1 (NFS1 cysteine desulfurase)
- GPHN (gephyrin)
- MOCS3 (molybdenum cofactor synthesis 3)
